Organism: Homo sapiens
Source: ChEA3 tissue library, all tissues
Content: genes co-expressed with the factor in samples of this tissue

Co-expressed genes (300):
DNASE1L2, MSLNL, MAP3K12, RNF225, FZR1, CSNK1D, RABL6, P2RY11, CTB-60B18.10, EME2, WFIKKN1, RECQL4, RTEL1-TNFRSF6B, TAS1R3, TIGD5, SLFNL1, ZNF446, FSCN2, TMEM120B, ACP4, MCCD1, B3GALT4, MFSD12, GPR179, TMEM184A,
DMPK, SPSB2, ST3GAL2, LENEP, PEX39, FOXD4L4, GGA3, JMJD8, OR6L2P, BRICD5, RAB26, CIMAP1A, KRT8P29, GGCX, MC1R, RAB11FIP3, MRNIP, CTU2, ZNF79, ZNF324, DNAAF8, TRIM41, PAQR4, AC004980.7, LRRC24,
E4F1, RP11-551L14.7, CFAP410, ZNF646, BEST1, DUS1L, CGB7, HAGHL, CICP16, MCRIP2, TMC5, ANTKMT, MSH4, PRSS53, RXFP4, RCE1, FREY1, KAZALD1, MZF1, ZNF831, HSD17B1P1, GLI4, GRK6, SLC35B2, CIMAP1B,
NTN3, P2RX2, LZTR1, RNF224, PTGER1, HDAC10, LRFN4, CA15P1, ARHGDIA, AJM1, WASH6P, FOXD4L3, RRP7A, IFFO1, MED16, CACTIN, FOXD4L1, PRR25, ARHGEF1, CCDC57, AC006014.8, ACAP1, ARFGAP2, SLC33A2, SLC34A3,
CUL9, SLC9A5, DBNL, PTOV1, HEXIM1, GLIS2, SLC27A1, C8orf82, TMPRSS9, ARHGAP45, ABCA7, ARHGEF18, MPI, FBXL9P, NLRC5, QRFP, TRAPPC14, GSTT1, GIPC3, AVPR2, CDT1, COX20, SLC38A10, NSUN5P1, ZNF740,
CTD-2521M24.13, AMH, DNAH17, AKNA, MLLT6, RNF166, RASGRP2, VPS9D1, MROH1, SUN2, NKPD1, IL9RP3, NQO2, ARRDC1, SGSH, CIAO3, EMG1, PLCH2, TMC8, GMPPB, TMC6, MAPK8IP3, ARHGAP4, METRN, KRT87P,
TBL3, SPHK2, RP11-22B23.2, TTLL3, NBEAL2, FMNL1, FRMD7, MAMDC4, UFSP1, KCNK7, LRCH4, STK11, MST1, SPATA2L, ENOSF1, ZNF687, CAMTA2, GRK2, AC145212.2, LENG8, TRIM52, CYTH1, DNHD1, RHOF, SURF6,
RP11-69H7.2, SLC12A9, ARFRP1, ZNF814, TEX2, ASB6, CCDC88B, TSSK5P, CCDC24, TLCD1, SAP25, CTD-2318O12.1, IRF3, MAN2C1, C20orf204, TUBGCP6, FBXO41, PPP1R26P1, TMEM63A, CBFA2T2, RP4-816N1.8, ANAPC2, ZNF629, TBC1D10C, ARHGAP30,
CIRBP, ZSWIM4, RP5-935K16.2, PPM1M, DENND4B, RNF40, SENP3-EIF4A1, PLCB2, LRRC14, UBXN6, KBTBD4, TYK2, DGAT1, RASAL3, STAT6, SBNO2, HCFC1R1, PIK3CD, UNC13D, ZAP70, SIPA1, EML3, ADGRE5, CARD14, WASH5P,
ADCY7, TYMP, MLST8, CORO1A, WDR24, WASH2P, DOT1L, ZBTB12, SIGIRR, NLRP1, KLB, IL17C, PSD4, ENGASE, BTBD2, ARHGAP27, CHRNG, RP11-152F13.13, RNF44, ACSF3, ABTB1, CCDC154, CARMIL2, PPP1R35, CSPG4P11,
DGCR8, CICP14, DRC9, FAM131A, NLRC3, GMIP, KLF2, EVL, KCTD13, FGD3, IL17RA, ZNHIT2, C11orf21, RASA3, FAAP100, AC005488.11, CDC42SE1, NPEPL1, TCIRG1, RASSF5, PUS1, ATG16L2, BTN3A1, DBP, PSTPIP1,
MROH2A, SH3PXD2A, KLF13, MAPK15, SPSB3, SETD1B, SETD1A, SH2B1, DNM2, INPP5E, ITGAL, POM121C, NDUFB10, PGP, ARRB2, SMPD3, ZNF335, CORO7, ACBD4, WAS, DENND1C, RP11-216N14.5, PHOX2A, LRWD1, ARMC7

Transcription factor: ZNF276 (zinc finger protein 276)
